Compounds and their targets, Probes & Drugs
Organism: Homo sapiens

AG-122018: PIN1 (inhibitor; biochemical pActivity 7.92)
PD194131: PIN1 (inhibitor; covalent)
PPIase-Parvulin Inhibitor: PIN4 (biochemical pActivity 5.82); PIN1 (biochemical pActivity 5.82)
MTK458: PINK1 (activator)
PD007199: PIP (biochemical pActivity 6.3)
PHENYLALANYLMETHYLCHLORIDE: PIP (inhibitor; covalent)
PD242188: PIP4K2A (biochemical pActivity 5.2)
PD243301: PIP4K2A (biochemical pActivity 5.3)
PD243226: PIP4K2A (biochemical pActivity 5.6); PIK3CG (biochemical pActivity 4.8)
PIP4K-IN-a131: PIP4K2A (biochemical pActivity 5.72)
PD243443: PIP4K2A (biochemical pActivity 7.1)
ARUK2007145: PIP4K2A (biochemical pActivity 7.3); PIP4K2C (biochemical pActivity 8.1; cellular pActivity 7.3)
CC260: PIP4K2A (biochemical pActivity 7.4); PIP4K2B (biochemical pActivity 7.52)
PD135286: PIP4K2A (covalent; biochemical pActivity 4.76)
PD135291: PIP4K2A (covalent; biochemical pActivity 5.68); PIP4K2B (biochemical pActivity 4.96)
PD135289: PIP4K2A (covalent; biochemical pActivity 5.89); PIP4K2B (biochemical pActivity 5.2)
PD135288: PIP4K2A (covalent; biochemical pActivity 5.89); PIP4K2B (biochemical pActivity 5.21)
ARUK2002821: PIP4K2A (inhibitor; biochemical pActivity 8.0; cellular pActivity 6.6)
PD135287: PIP4K2B (biochemical pActivity 4.61); PIP4K2A (covalent; biochemical pActivity 4.71)
PD135290: PIP4K2B (biochemical pActivity 4.8); PIP4K2A (covalent; biochemical pActivity 5.46)
IMANIXIL: PIP4K2B (biochemical pActivity 5.55); PIP4K2A (biochemical pActivity 4.75)
TM-04-176-01: PIP4K2B (inhibitor; biochemical pActivity 5.03); PIP4K2A (inhibitor; biochemical pActivity 5.7); PIP4K2C (inhibitor; biochemical pActivity 8.47)
LRK-4189: PIP4K2C (binding agent)
TMX-4153: PIP4K2C (binding agent; biochemical pActivity 7.38)
TMX-4102: PIP4K2C (binding agent; biochemical pActivity 9.35)
PD216131: PIP4K2C (biochemical pActivity 6.06; cellular pActivity 6.06)
PD216133: PIP4K2C (biochemical pActivity 6.17; cellular pActivity 6.17)
PD215293: PIP4K2C (biochemical pActivity 6.24; cellular pActivity 6.24)
JWZ-1-80: PIP4K2C (biochemical pActivity 6.29; cellular pActivity 6.29)
PD215294: PIP4K2C (biochemical pActivity 6.31; cellular pActivity 6.31)
PD216130: PIP4K2C (biochemical pActivity 6.38; cellular pActivity 6.38)
PD216129: PIP4K2C (biochemical pActivity 6.47; cellular pActivity 6.47)
PD216132: PIP4K2C (biochemical pActivity 6.48; cellular pActivity 6.48)
PD216139: PIP4K2C (biochemical pActivity 6.48; cellular pActivity 6.48)
PD216135: PIP4K2C (biochemical pActivity 6.57; cellular pActivity 6.57)
PD216141: PIP4K2C (biochemical pActivity 6.57; cellular pActivity 6.57)
PD216145: PIP4K2C (biochemical pActivity 6.57; cellular pActivity 6.57)
PD216134: PIP4K2C (biochemical pActivity 6.64; cellular pActivity 6.64)
PD216136: PIP4K2C (biochemical pActivity 6.64; cellular pActivity 6.64)
PD216143: PIP4K2C (biochemical pActivity 6.66; cellular pActivity 6.66)
